Organism: Dictyostelium discoideum
Source: Gene Ontology annotations
Aspect: cellular component
Evidence codes: IBA biological aspect of ancestor; IDA direct assay; IEA electronic annotation; ISS sequence or structural similarity

Genes annotated directly (8):
- DDB_G0282155 (hypothetical protein): part of, IEA
- drpp20 (RNase MRP protein subunit): part of, IEA; ISS PMID:16998185
- drpp25 (RNase MRP protein subunit): part of, IBA
- drpp30 (RNase MRP protein subunit): part of, ISS
- drpp40 (RNase MRP protein subunit): part of, IBA
- pop1 (RNase MRP protein subunit): part of, IEA; ISS; IBA
- pop4 (RNase MRP protein subunit): part of, IDA PMID:21087028; IEA; ISS; IBA
- pop5 (RNase MRP protein subunit): part of, ISS; IBA

GO term: ribonuclease MRP complex
A ribonucleoprotein complex that contains an RNA molecule of the snoRNA family, and cleaves the rRNA precursor as part of rRNA transcript processing. It also has other roles: In S. cerevisiae it is involved in cell cycle-regulated degradation of daughter cell-specific mRNAs, while in mammalian cells it also enters the mitochondria and processes RNAs to create RNA primers for DNA replication.
Identifier: GO:0000172
Synonyms: ribonuclease mitochondrial RNA processing complex; RNase MRP complex
Parent terms: is a sno(s)RNA-containing ribonucleoprotein complex; is a endoribonuclease complex
